Disease: Duchenne muscular dystrophy
Species: Mus musculus
Database: Alliance of Genome Resources disease annotations
Description: A muscular dystrophy that has material basis in X-linked mutations in the DMD gene found on the X chromosome. It is characterized by rapidly progressing muscle weakness and muscle atrophy initially involving the lower extremities and eventually affecting the whole body. It affects males whereas females can be carriers. The symptoms start before the age of six and may appear at infancy.
Identifier: DOID:11723
Synonyms: childhood pseudohypertrophic muscular dystrophy; DMD; Duchenne and Becker muscular dystrophy; Duchenne-Becker muscular dystrophy; Duchenne type progressive muscular dystrophy; DYSTROPHINOPATHIES
Parent terms: is a X-linked recessive disease; is a muscular dystrophy
Evidence codes: IEA electronic annotation; TAS traceable author statement

Associated genes (43):
- Dtna (dystrobrevin alpha): implicated via orthology, IEA based on dyb-1 (Cel)
- Dmd (dystrophin, muscular dystrophy): implicated, TAS (Dmd<mdx>) PMID:26566673; TAS (Dmd<mdx-5Cv>) PMID:16857961; TAS (Dmd<mdx>) PMID:6583703; 14 more | implicated via orthology, IEA based on DMD (Hsa), Dmd (Rno), Dys (Dme), dmd (Dre), dys-1 (Cel) | marker via orthology, IEA based on DMD (Hsa)
- Kcnma1 (potassium large conductance calcium-activated channel, subfamily M, alpha member 1): implicated via orthology, IEA based on slo-1 (Cel)
- Myog (myogenin): implicated via orthology, IEA based on hlh-1 (Cel)
- Nos1 (nitric oxide synthase 1, neuronal): marker via orthology, IEA based on NOS1 (Hsa)
- Timp2 (tissue inhibitor of metalloproteinase 2): marker via orthology, IEA based on TIMP2 (Hsa)
- Sntg1 (syntrophin, gamma 1): implicated via orthology, IEA based on stn-2 (Cel)
- Sntb2 (syntrophin, basic 2): implicated via orthology, IEA based on stn-1 (Cel)
- Slc6a5 (solute carrier family 6 (neurotransmitter transporter, glycine), member 5): implicated via orthology, IEA based on snf-6 (Cel)
- Sntb1 (syntrophin, basic 1): implicated via orthology, IEA based on stn-1 (Cel)
- Itga7 (integrin alpha 7): implicated via orthology, IEA based on ITGA7 (Hsa)
- Myod1 (myogenic differentiation 1): implicated via orthology, IEA based on hlh-1 (Cel)
- Sntg2 (syntrophin, gamma 2): implicated via orthology, IEA based on stn-2 (Cel)
- Eml3 (echinoderm microtubule associated protein like 3): implicated via orthology, IEA based on elp-1 (Cel)
- Capn2 (calpain 2): implicated via orthology, IEA based on clp-1 (Cel)
- Capn8 (calpain 8): implicated via orthology, IEA based on clp-1 (Cel)
- Ctss (cathepsin S): implicated, TAS (Tg(ACTA1-Ctss)1Jmol) PMID:26966179
- Cacna1c (calcium channel, voltage-dependent, L type, alpha 1C subunit): implicated via orthology, IEA based on egl-19 (Cel)
- Eml4 (echinoderm microtubule associated protein like 4): implicated via orthology, IEA based on elp-1 (Cel)
- Cacna1f (calcium channel, voltage-dependent, alpha 1F subunit): implicated via orthology, IEA based on egl-19 (Cel)
- Kcnu1 (potassium channel, subfamily U, member 1): implicated via orthology, IEA based on slo-1 (Cel)
- Capn9 (calpain 9): implicated via orthology, IEA based on clp-1 (Cel)
- Eml2 (echinoderm microtubule associated protein like 2): implicated via orthology, IEA based on elp-1 (Cel)
- Capn12 (calpain 12): implicated via orthology, IEA based on clp-1 (Cel)
- Drp2 (dystrophin related protein 2): implicated via orthology, IEA based on dys-1 (Cel)
- Nos1ap (nitric oxide synthase 1 (neuronal) adaptor protein): implicated via orthology, IEA based on dyc-1 (Cel)
- Myf6 (myogenic factor 6): implicated via orthology, IEA based on hlh-1 (Cel)
- Capn3 (calpain 3): implicated via orthology, IEA based on clp-1 (Cel)
- Dtnb (dystrobrevin, beta): implicated via orthology, IEA based on dyb-1 (Cel)
- Ctnnal1 (catenin alpha like 1): implicated via orthology, IEA based on ctn-1 (Cel)
- Cacna1d (calcium channel, voltage-dependent, L type, alpha 1D subunit): implicated via orthology, IEA based on egl-19 (Cel)
- Snta1 (syntrophin, acidic 1): implicated via orthology, IEA based on stn-1 (Cel)
- Utrn (utrophin): implicated via orthology, IEA based on Dys (Dme), dys-1 (Cel)
- Myf5 (myogenic factor 5): implicated via orthology, IEA based on hlh-1 (Cel)
- Eml1 (echinoderm microtubule associated protein like 1): implicated via orthology, IEA based on elp-1 (Cel)
- Pla2g6 (phospholipase A2, group VI): marker via orthology, IEA based on PLA2G6 (Hsa)
- Capn13 (calpain 13): implicated via orthology, IEA based on clp-1 (Cel)
- Eml5 (echinoderm microtubule associated protein like 5): implicated via orthology, IEA based on elp-1 (Cel)
- Dag1 (dystroglycan 1): marker via orthology, IEA based on DAG1 (Hsa)
- Stub1 (STIP1 homology and U-Box containing protein 1): implicated via orthology, IEA based on chn-1 (Cel)
- Capn1 (calpain 1): implicated via orthology, IEA based on clp-1 (Cel)
- Capn11 (calpain 11): implicated via orthology, IEA based on clp-1 (Cel)
- Cacna1s (calcium channel, voltage-dependent, L type, alpha 1S subunit): implicated via orthology, IEA based on egl-19 (Cel)
